# Stem cell, Bone marrow

Organism: Mus musculus
Source: CellMarker 2.0
Tissue: Bone marrow
Condition: normal

Marker genes (97):
- Acot1 (acyl-CoA thioesterase 1): single-cell sequencing (PMID 29915358)
- Adgrg1 (adhesion G protein-coupled receptor G1): reported as Gpr56; single-cell sequencing (PMID 29915358)
- Adgrl4 (adhesion G protein-coupled receptor L4): reported as Eltd1; single-cell sequencing (PMID 29915358)
- AK046388: single-cell sequencing (PMID 29915358)
- AK079675: single-cell sequencing (PMID 29915358)
- Aldoc (aldolase C, fructose-bisphosphate): single-cell sequencing (PMID 29915358)
- Arxes2 (adipocyte-related X-chromosome expressed sequence 2): single-cell sequencing (PMID 29915358)
- Atxn1 (ataxin 1): reported as Sca1; experiment (PMID 32286228)
- Basp1 (brain abundant, membrane attached signal protein 1): single-cell sequencing (PMID 29915358)
- Bgn (biglycan): single-cell sequencing (PMID 29915358)
- Bkgd (beta-keto-L-gulonate decarboxylase): single-cell sequencing (PMID 29915358)
- Ca2 (carbonic anhydrase 2): single-cell sequencing (PMID 29915358)
- Cd27 (CD27 antigen): single-cell sequencing (PMID 29915358)
- Cd274 (CD274 antigen): single-cell sequencing (PMID 29915358)
- Cd34 (CD34 antigen): experiment (PMID 32286228)
- Cd44 (CD44 antigen): review (PMID 30413783)
- Cd74 (CD74 antigen (invariant polypeptide of major histocompatibility complex, class II antigen-associated)): single-cell sequencing (PMID 29915358)
- Cd81 (CD81 antigen): single-cell sequencing (PMID 29915358)
- Cdhr4 (cadherin-related family member 4): single-cell sequencing (PMID 29915358)
- Cish (cytokine inducible SH2-containing protein): single-cell sequencing (PMID 29915358)
- Clip3 (CAP-GLY domain containing linker protein 3): single-cell sequencing (PMID 29915358)
- Dapp1 (dual adaptor for phosphotyrosine and 3-phosphoinositides 1): single-cell sequencing (PMID 29915358)
- Dkkl1 (dickkopf-like 1): single-cell sequencing (PMID 29915358)
- Dusp2 (dual specificity phosphatase 2): experiment (PMID 33264626)
- Erln (endoregulin): reported as 1110017F19Rik; single-cell sequencing (PMID 29915358)
- Fchsd2 (FCH and double SH3 domains 2): single-cell sequencing (PMID 29915358)
- Gabarapl1 (GABA type A receptor associated protein like 1): single-cell sequencing (PMID 29915358)
- Gcnt2 (glucosaminyl (N-acetyl) transferase 2): single-cell sequencing (PMID 29915358)
- Gimap1 (GTPase, IMAP family member 1): single-cell sequencing (PMID 29915358)
- Gimap6 (GTPase, IMAP family member 6): single-cell sequencing (PMID 29915358)
- Gm12185 (predicted gene 12185): single-cell sequencing (PMID 29915358)
- H2-K1 (histocompatibility 2, K1, K region): single-cell sequencing (PMID 29915358)
- H2-T10 (histocompatibility 2, T region locus 10): single-cell sequencing (PMID 29915358)
- H2-T22 (histocompatibility 2, T region locus 22): single-cell sequencing (PMID 29915358)
- H2-T23 (histocompatibility 2, T region locus 23): single-cell sequencing (PMID 29915358)
- Hacd4 (3-hydroxyacyl-CoA dehydratase 4): reported as Ptplad2; single-cell sequencing (PMID 29915358)
- Hlf (HLF transcription factor, PAR bZIP family): single-cell sequencing (PMID 29915358)
- Hoxb2 (homeobox B2): single-cell sequencing (PMID 29915358)
- Ifitm1 (interferon induced transmembrane protein 1): single-cell sequencing (PMID 29915358)
- Ifitm2 (interferon induced transmembrane protein 2): single-cell sequencing (PMID 29915358)
- Ifitm3 (interferon induced transmembrane protein 3): single-cell sequencing (PMID 29915358)
- Kit (Kit proto-oncogene receptor tyrosine kinase): experiment (PMID 34818538)
- Krt18 (keratin 18): single-cell sequencing (PMID 29915358)
- Ldhb (lactate dehydrogenase B): single-cell sequencing (PMID 29915358)
- Lhcgr (luteinizing hormone/choriogonadotropin receptor): single-cell sequencing (PMID 29915358)
- Lmo2 (LIM domain only 2): single-cell sequencing (PMID 29915358)
- Lst1 (leukocyte specific transcript 1): single-cell sequencing (PMID 29915358)
- Ly6a (lymphocyte antigen 6 family member A): single-cell sequencing (PMID 29915358)
- Malat1 (metastasis associated lung adenocarcinoma transcript 1 (non-coding RNA)): single-cell sequencing (PMID 29915358)
- Mcam (melanoma cell adhesion molecule): reported as CD146; experiment (PMID 34957577)
- Mecom (MDS1 and EVI1 complex locus): single-cell sequencing (PMID 29915358)
- Mllt3 (myeloid/lymphoid or mixed-lineage leukemia; translocated to, 3): single-cell sequencing (PMID 29915358)
- Mpl (Mpl proto-oncogene, thrombopoietin receptor): single-cell sequencing (PMID 29915358)
- Msi2 (musashi RNA-binding protein 2): single-cell sequencing (PMID 29915358)
- Mycn (Mycn proto-oncogene, bHLH transcription factor): single-cell sequencing (PMID 29915358)
- Myct1 (myc target 1): single-cell sequencing (PMID 29915358)
- Myl10 (myosin, light chain 10, regulatory): single-cell sequencing (PMID 29915358)
- Nfe2 (nuclear factor, erythroid derived 2): single-cell sequencing (PMID 29915358)
- Oasl2 (2'-5' oligoadenylate synthetase-like 2): single-cell sequencing (PMID 29915358)
- Osbpl1a (oxysterol binding protein-like 1A): single-cell sequencing (PMID 29915358)
- P3h3 (prolyl 3-hydroxylase 3): reported as Leprel2; single-cell sequencing (PMID 29915358)
- Pcp4l1 (Purkinje cell protein 4-like 1): single-cell sequencing (PMID 29915358)
- Pde4b (phosphodiesterase 4B, cAMP specific): single-cell sequencing (PMID 29915358)
- Pdzk1ip1 (PDZK1 interacting protein 1): single-cell sequencing (PMID 29915358)
- Pglyrp2 (peptidoglycan recognition protein 2): single-cell sequencing (PMID 29915358)
- Plaat3 (phospholipase A and acyltransferase 3): reported as Pla2g16; single-cell sequencing (PMID 29915358)
- Pnrc1 (proline-rich nuclear receptor coactivator 1): single-cell sequencing (PMID 29915358)
- Procr (protein C receptor, endothelial): single-cell sequencing (PMID 29915358)
- Ptpn18 (protein tyrosine phosphatase, non-receptor type 18): single-cell sequencing (PMID 29915358)
- Ptprcap (protein tyrosine phosphatase receptor type C polypeptide-associated protein): single-cell sequencing (PMID 29915358)
- Rbp1 (retinol binding protein 1, cellular): single-cell sequencing (PMID 29915358)
- Rbpms (RNA binding protein gene with multiple splicing): single-cell sequencing (PMID 29915358)
- Rbpms2 (RNA binding protein with multiple splicing 2): single-cell sequencing (PMID 29915358)
- Rgs1 (regulator of G-protein signaling 1): single-cell sequencing (PMID 29915358)
- Rpl32l (ribosomal protein L32-like): reported as Gm6251; single-cell sequencing (PMID 29915358)
- Rtp4 (receptor transporter protein 4): single-cell sequencing (PMID 29915358)
- Serpina3f (serine (or cysteine) peptidase inhibitor, clade A, member 3F): single-cell sequencing (PMID 29915358)
- Serpina3g (serine (or cysteine) peptidase inhibitor, clade A, member 3G): single-cell sequencing (PMID 29915358)
- Shisa5 (shisa family member 5): single-cell sequencing (PMID 29915358)
- Snord65 (small nucleolar RNA, C/D box 65): single-cell sequencing (PMID 29915358)
- Sox2 (SRY (sex determining region Y)-box 2): review (PMID 30413783)
- Srgn (serglycin): single-cell sequencing (PMID 29915358)
- Stxbp4 (syntaxin binding protein 4): single-cell sequencing (PMID 29915358)
- Tbxas1 (thromboxane A synthase 1, platelet): single-cell sequencing (PMID 29915358)
- Tgtp2 (T cell specific GTPase 2): single-cell sequencing (PMID 29915358)
- Thy1 (thymus cell antigen 1, theta): experiment (PMID 32286228)
- Tmem176a (transmembrane protein 176A): single-cell sequencing (PMID 29915358)
- Tmem176b (transmembrane protein 176B): single-cell sequencing (PMID 29915358)
- Tnip3 (TNFAIP3 interacting protein 3): single-cell sequencing (PMID 29915358)
- Txnip (thioredoxin interacting protein): single-cell sequencing (PMID 29915358)
- Uba7 (ubiquitin-like modifier activating enzyme 7): single-cell sequencing (PMID 29915358)
- Ube2l6 (ubiquitin-conjugating enzyme E2L 6): single-cell sequencing (PMID 29915358)
- Wfdc2 (WAP four-disulfide core domain 2): single-cell sequencing (PMID 29915358)
- Whamm (WAS protein homolog associated with actin, golgi membranes and microtubules): single-cell sequencing (PMID 29915358)
- Zfand5 (zinc finger, AN1-type domain 5): single-cell sequencing (PMID 29915358)
- Zfp608 (zinc finger protein 608): single-cell sequencing (PMID 29915358)
- Zfp831 (zinc finger protein 831): single-cell sequencing (PMID 29915358)

Cell Ontology: CL:0000034
Papers: Single-cell characterization of haematopoietic progenitors and their trajectories in homeostasis and perturbed haematopoiesis. Nature cell biology 2018 (PMID 29915358) | Mutant p53-dependent mitochondrial metabolic alterations in a mesenchymal stem cell-based model of progressive malignancy. Cell death and differentiation 2019 (PMID 30413783) | Single cell transcriptomics identifies a unique adipose lineage cell population that regulates bone marrow environment. eLife 2020 (PMID 32286228) | Multi-modal Single-Cell Analysis Reveals Brain Immune Landscape Plasticity during Aging and Gut Microbiota Dysbiosis. Cell reports 2020 (PMID 33264626) | Fragmentation of tissue-resident macrophages during isolation confounds analysis of single-cell preparations from mouse hematopoietic tissues. Cell reports 2021 (PMID 34818538) | Single-cell transcriptomics of LepR-positive skeletal cells reveals heterogeneous stress-dependent stem and progenitor pools. The EMBO journal 2021 (PMID 34957577)
